GO term: taurine metabolic process
Species: Macaca mulatta
Database: Gene Ontology annotations
Description: The chemical reactions and pathways involving taurine (2-aminoethanesulfonic acid), a sulphur-containing amino acid derivative important in the metabolism of fats.
Identifier: GO:0019530
Synonyms: taurine metabolism
Parent terms: is a alkanesulfonate metabolic process
Child terms with annotated genes: taurine biosynthetic process (5)
Aspect: biological process
Evidence codes: IEA electronic annotation

Genes annotated directly (2):
- BAAT (bile acid-CoA:amino acid N-acyltransferase): involved in, IEA
- PTER (phosphotriesterase related): involved in, IEA

Further genes annotated to more specific terms (5):
ADO, CDO1, FMO1, FMO3, CSAD
